# Meningioma

Organism: Homo sapiens
Source: Enrichr library Rare Diseases AutoRIF ARCHS4 Predictions
Set type: genes associated with a disease
Resource: https://amp.pharm.mssm.edu/geneshot/

Genes (200):
ABCC1, ABCD1, ACIN1, ACP2, AGPAT3, AKT1, AKT1S1, ALDH4A1, AMDHD2, ANAPC2, ANKRD52, ANXA11, AP1B1, APH1A, ARFGAP1, ARHGAP31, ARHGEF10L, ARHGEF11, ARHGEF2, ATRN, ATXN2L, ATXN7L3, BAG6, BCL3, BLTP2,
C1QA, C1QC, CAPNS1, CARM1, CCDC71, CD81, CDC42BPB, CEBPB, CENPB, CERS2, CHMP4B, CHPF2, CLCN7, CLPTM1, CLUH, CMTR1, CREG1, CTDSP1, CTSA, CTSB, CTSD, CTSZ, CYFIP1, DLST, DNM2,
DOT1L, EHD1, EIF4G1, EMILIN2, ENG, EPOP, ERF, FBRS, FCGRT, FLII, FOSL2, FURIN, GAA, GAK, GANAB, GNAI2, GNB2, GNS, GRAMD1A, GRINA, GRN, H6PD, HDLBP, HNRNPUL1, HTT,
ICAM1, IER3, INF2, INPPL1, INTS1, ISY1-RAB43, KDM5C, KHNYN, KIAA2013, KLF16, LAMP1, LASP1, LRP1, LRP10, MAN2B1, MAPKAPK2, METRNL, MGAT1, MGAT4B, MINK1, MMP14, MMP19, MOGS, MYH9, MYO9B,
NACC1, NAGLU, NCOR2, NDST1, NECTIN2, NFE2L1, NFKB2, NINJ1, NOP9, NPLOC4, NUCB1, OGFR, OSGIN1, P4HB, PACSIN2, PCNX3, PFKFB3, PHRF1, PIEZO1, PIM3, PLAUR, PLEKHM2, PLEKHO2, PLXNB2, PLXND1,
PNPLA6, PPARD, PPIF, PPP6R1, PPP6R2, PRKCSH, PRRC2A, PSAP, PTPN1, PXDC1, RAB35, RAB5C, RAB7B, RAPGEF1, RELB, REXO1, RNF19B, RRBP1, RUSF1, RXRA, SBF1, SBNO2, SCAF1, SDF4, SEC16A,
SEC61A1, SEPTIN9, SIGLEC1, SIRPA, SLC12A4, SLC15A3, SLC38A10, SLC39A7, SLC4A2, SMG5, SPHK1, SPSB1, SQOR, SRC, STAB1, SUPT6H, SURF4, SZRD1, TAOK2, TBC1D2B, TBC1D9B, TFE3, TGOLN2, TICAM1, TJP2,
TLN1, TMBIM1, TMEM127, TMEM259, TMEM63B, TNIP1, TNS3, TOM1, TPCN1, TRIM25, TRIP10, TTYH3, U2AF2, UBE2Z, UNC93B1, UPF1, USF2, VAC14, WDR1, WDR81, XAB2, ZC3H12A, ZC3H7B, ZDHHC5, ZNF865
